GO term: adenosylhomocysteinase activity
Species: Drosophila melanogaster
Database: Gene Ontology annotations
Description: Catalysis of the reaction: S-adenosyl-L-homocysteine + H2O = adenosine + L-homocysteine.
Identifier: GO:0004013
Parent terms: is a hydrolase activity, acting on carbon-sulfur bonds
Aspect: molecular function
Evidence codes: IBA biological aspect of ancestor; IDA direct assay; IEA electronic annotation; IKR key residues; ISS sequence or structural similarity

Genes annotated directly (1):
- Ahcy (Adenosylhomocysteinase): enables, IDA PMID:40971386; IEA; ISS; IBA

Shown not to apply (2):
- AhcyL2 (Adenosylhomocysteinase like 2): enables, IKR PMID:27313316; IBA
- AhcyL1 (Adenosylhomocysteinase like 1): enables, IKR PMID:27313316; IBA
